Familial intrahepatic cholestasis of pregnancy
Homo sapiens, DisGeNET, curated associations

UMLS: C3489728
Class: Disease or Syndrome

Associated genes (4):
- ATP8B1 (ATPase phospholipid transporting 8B1): score 0.30; CTD; 0 papers
- ABCB4 (ATP binding cassette subfamily B member 4): score 0.30; CTD; 0 papers
- TNF (tumor necrosis factor): score 0.30; CTD; 1 papers
- VCAM1 (vascular cell adhesion molecule 1): score 0.30; CTD; 1 papers
